GO term: lysosome organization
Species: Dictyostelium discoideum
Database: Gene Ontology annotations
Description: A process that is carried out at the cellular level which results in the assembly, arrangement of constituent parts, or disassembly of a lysosome. A lysosome is a cytoplasmic, membrane-bounded organelle that is found in most animal cells and that contains a variety of hydrolases.
Identifier: GO:0007040
Synonyms: lysosome organisation
Parent terms: is a lytic vacuole organization
Child terms with annotated genes: phagolysosome assembly (19); lysosomal membrane organization (2)
Aspect: biological process
Evidence codes: IBA biological aspect of ancestor; IMP mutant phenotype

Genes annotated directly (11):
- apm3 (clathrin-adaptor medium chain AP-3): involved in, IMP PMID:18194410
- DDB_G0272600 (RING zinc finger-containing protein): involved in, IMP PMID:39059394
- DDB_G0272999 (polycystin-2-like protein): involved in, IMP PMID:38607049
- DDB_G0273951 (RING zinc finger-containing protein): involved in, IMP PMID:39059394
- DDB_G0275889 (hypothetical protein): involved in, IMP PMID:39059394
- DDB_G0279509 (hypothetical protein): involved in, IMP PMID:39059394
- DDB_G0279649 (Arf GTPase activating protein): acts upstream of or within, IMP PMID:25189617
- DDB_G0283369 (regulator of chromosome condensation domain-containing protein): involved in, IMP PMID:39059394
- DDB_G0288569 (hypothetical protein): acts upstream of or within, IMP PMID:30061306 | involved in, IMP PMID:30061306
- lvsB (BEACH domain-containing protein): involved in, IMP PMID:11854420; IMP PMID:17606989; IBA
- vps32 (SNF7 family protein): involved in, IMP PMID:15708561

Genes annotated directly: involved in, IBA (4):
DDB_G0279757, cln5, DDB_G0293236, DDB_G0271546

Further genes annotated to more specific terms (19):
- rabL (GTP binding protein RARE7L)
- pip5k3 (1-phosphatidylinositol-3-phosphate 5-kinase)
- pikA (phosphatidylinositol-4,5-diphosphate 3-kinase)
- DDB_G0294571 (Rab GTPase)
- rabK1 (Rab GTPase)
- rabN2 (Rab GTPase)
- prpf4B (DYRK family protein kinase)
- rabM (Rab GTPase)
- DDB_G0276227 (ADP-ribosylation factor-related)
- DDB_G0290971 (hypothetical protein)
- DDB_G0291275 (hypothetical protein)
- rab7B (Rab GTPase)
- pikB (phosphatidylinositol-4,5-diphosphate 3-kinase)
- rabK3 (Rab GTPase domain-containing protein)
- rab7A (Rab GTPase)
- rabN1 (Rab GTPase)
- lmpA (lysosomal integral membrane glycoprotein)
- rabK2 (Rab GTPase domain-containing protein)
- drkC (DRK subfamily protein kinase)
